apelin receptor binding
Rattus norvegicus, Gene Ontology annotations

Binding to an apelin receptor.

Identifier: GO:0031704
Synonyms: APJ receptor binding
Parent terms: is a neuropeptide receptor binding
Aspect: molecular function
Evidence codes: IDA direct assay; IEA electronic annotation

Genes annotated directly (2):
- Apela (apelin receptor early endogenous ligand): enables, IDA PMID:26611206; IEA
- Apln (apelin): enables, IDA PMID:26611206; IEA
